Organism: Homo sapiens
Source: Enrichr library Jensen DISEASES Experimental 2025
Set type: genes associated with a disease
Resource: http://diseases.jensenlab.org/

Genes (127):
- ABCC10 (ATP binding cassette subfamily C member 10)
- ACTRT3 (actin related protein T3)
- AKAP13 (A-kinase anchoring protein 13)
- AP4M1 (adaptor related protein complex 4 subunit mu 1)
- ARFRP1 (ARF related protein 1)
- ATP11A (ATPase phospholipid transporting 11A)
- AZGP1 (alpha-2-glycoprotein 1, zinc-binding)
- BAHD1 (bromo adjacent homology domain containing 1)
- BRSK2 (BR serine/threonine kinase 2)
- CCDC32 (coiled-coil domain containing 32)
- CCDC9B (coiled-coil domain containing 9B)
- CDC42EP5 (CDC42 effector protein 5)
- CENPT (centromere protein T)
- CHST14 (carbohydrate sulfotransferase 14)
- CLPTM1L (CLPTM1 like)
- CNPY4 (canopy FGF signaling regulator 4)
- COL14A1 (collagen type XIV alpha 1 chain)
- COPS6 (COP9 signalosome subunit 6)
- CRHR1 (corticotropin releasing hormone receptor 1)
- CRIP3 (cysteine rich protein 3)
- CTRL (chymotrypsin like)
- DEPTOR (DEP domain containing MTOR interacting protein)
- DISP2 (dispatched RND transporter family member 2)
- DLK2 (delta like non-canonical Notch ligand 2)
- DPEP2 (dipeptidase 2)
- DPEP3 (dipeptidase 3)
- DPP9 (dipeptidyl peptidase 9)
- DSCC1 (DNA replication and sister chromatid cohesion 1)
- DSP (desmoplakin)
- DUS2 (dihydrouridine synthase 2)
- EDC4 (enhancer of mRNA decapping 4)
- ELFN1 (extracellular leucine rich repeat and fibronectin type III domain containing 1)
- FAM13A (family with sequence similarity 13 member A)
- FEM1A (fem-1 homolog A)
- FNDC11 (fibronectin type III domain containing 11)
- GMEB2 (glucocorticoid modulatory element binding protein 2)
- HBA1 (hemoglobin subunit alpha 1)
- HBA2 (hemoglobin subunit alpha 2)
- HBM (hemoglobin subunit mu)
- HBQ1 (hemoglobin subunit theta 1)
- HBZ (hemoglobin subunit zeta)
- HELZ2 (helicase with zinc finger 2)
- HLA-B (major histocompatibility complex, class I, B)
- INAFM2 (InaF motif containing 2)
- IVD (isovaleryl-CoA dehydrogenase)
- KANSL1 (KAT8 regulatory NSL complex subunit 1)
- KIAA1143 (KIAA1143)
- KIF15 (kinesin family member 15)
- KLHL25 (kelch like family member 25)
- KNL1 (kinetochore scaffold 1)
- KNSTRN (kinetochore localized astrin (SPAG5) binding protein)
- LAIR1 (leukocyte associated immunoglobulin like receptor 1)
- LAIR2 (leukocyte associated immunoglobulin like receptor 2)
- LCAT (lecithin-cholesterol acyltransferase)
- LENG8 (leukocyte receptor cluster member 8)
- LILRA4 (leukocyte immunoglobulin like receptor A4)
- LIME1 (Lck interacting transmembrane adaptor 1)
- LRRC31 (leucine rich repeat containing 31)
- LRRC34 (leucine rich repeat containing 34)
- LRRIQ4 (leucine rich repeats and IQ motif containing 4)
- LUC7L (LUC7 like)
- MAD1L1 (mitotic arrest deficient 1 like 1)
- MAPT (microtubule associated protein tau)
- MBLAC1 (metallo-beta-lactamase domain containing 1)
- MCF2L (MCF.2 cell line derived transforming sequence like)
- MCM7 (minichromosome maintenance complex component 7)
- MECOM (MDS1 and EVI1 complex locus)
- MPG (N-methylpurine DNA glycosylase)
- MRM2 (mitochondrial rRNA methyltransferase 2)
- MUC5AC (mucin 5AC, oligomeric mucus/gel-forming)
- MUC5B (mucin 5B, oligomeric mucus/gel-forming)
- MYDGF (myeloid derived growth factor)
- MYNN (myoneurin)
- NPRL3 (NPR3 like, GATOR1 complex subunit)
- NRN1L (neuritin 1 like)
- NUTF2 (nuclear transport factor 2)
- PCSK6 (proprotein convertase subtilisin/kexin type 6)
- PHGR1 (proline, histidine and glycine rich 1)
- POLR3K (RNA polymerase III subunit K)
- PSKH1 (protein serine kinase H1)
- PSMB10 (proteasome 20S subunit beta 10)
- PTK6 (protein tyrosine kinase 6)
- PTPN14 (protein tyrosine phosphatase non-receptor type 14)
- RAD51 (RAD51 recombinase)
- RANBP10 (RAN binding protein 10)
- RHBDF1 (rhomboid 5 homolog 1)
- RMDN3 (regulator of microtubule dynamics 3)
- RPUSD2 (RNA pseudouridine synthase domain containing 2)
- RTEL1 (regulator of telomere elongation helicase 1)
- SELENOS (selenoprotein S)
- SH3PXD2A (SH3 and PX domains 2A)
- SLC12A4 (solute carrier family 12 member 4)
- SLC22A7 (solute carrier family 22 member 7)
- SLC2A4RG (SLC2A4 regulator)
- SLC6A18 (solute carrier family 6 member 18)
- SLC6A19 (solute carrier family 6 member 19)
- SLK (STE20 like kinase)
- SMYD2 (SET and MYND domain containing 2)
- SNRNP25 (small nuclear ribonucleoprotein U11/U12 subunit 25)
- SNRNP48 (small nuclear ribonucleoprotein U11/U12 subunit 48)
- SNRPA1 (small nuclear ribonucleoprotein polypeptide A')
- SPPL2C (signal peptide peptidase like 2C)
- SRMS (src-related kinase lacking C-terminal regulatory tyrosine and N-terminal myristylation sites)
- STMN3 (stathmin 3)
- STN1 (STN1 subunit of CST complex)
- TAF2 (TATA-box binding protein associated factor 2)
- TAF6 (TATA-box binding protein associated factor 6)
- TERT (telomerase reverse transcriptase)
- TGM4 (transglutaminase 4)
- THAP11 (THAP domain containing 11)
- TICAM1 (TIR domain containing adaptor molecule 1)
- TIGD2 (tigger transposable element derived 2)
- TIPE1 (TNF alpha induced protein 8 like 1)
- TJAP1 (tight junction associated protein 1)
- TMEM42 (transmembrane protein 42)
- TNFRSF6B (TNF receptor superfamily member 6b)
- TOLLIP (toll interacting protein)
- TSNAXIP1 (translin associated factor X interacting protein 1)
- TTBK1 (tau tubulin kinase 1)
- TTYH1 (tweety family member 1)
- ZBTB46 (zinc finger and BTB domain containing 46)
- ZDHHC3 (zDHHC palmitoyltransferase 3)
- ZGPAT (zinc finger CCCH-type and G-patch domain containing)
- ZKSCAN1 (zinc finger with KRAB and SCAN domains 1)
- ZNF3 (zinc finger protein 3)
- ZNF318 (zinc finger protein 318)
- ZSCAN21 (zinc finger and SCAN domain containing 21)

Gene set: INTERSTITIAL LUNG DISEASE 2
